GO term: cell chemotaxis
Species: Homo sapiens
Database: Gene Ontology annotations
Description: The directed movement of a motile cell guided by a specific chemical concentration gradient. Movement may be towards a higher concentration (positive chemotaxis) or towards a lower concentration (negative chemotaxis).
Identifier: GO:0060326
Parent terms: is a chemotaxis; is a cell migration; part of cellular response to chemical stimulus
Child terms with annotated genes: leukocyte chemotaxis (129); cell chemotaxis to fibroblast growth factor (1); endothelial cell chemotaxis (11); smooth muscle cell chemotaxis (2)
Aspect: biological process
Evidence codes: IBA biological aspect of ancestor; IDA direct assay; IEA electronic annotation; IMP mutant phenotype; ISS sequence or structural similarity; TAS traceable author statement

Genes annotated directly (46):
- ABCC1 (ATP binding cassette subfamily C member 1 (ABCC1 blood group)): involved in, ISS PMID:17050692
- AGR2 (anterior gradient 2, protein disulphide isomerase family member): acts upstream of or within, IDA PMID:31040128
- AGTR1 (angiotensin II receptor type 1): involved in, IDA PMID:15635042
- ARHGEF16 (Rho guanine nucleotide exchange factor 16): involved in, IMP PMID:20679435
- ARRB2 (arrestin beta 2): involved in, IMP PMID:15635042
- AZU1 (azurocidin 1): involved in, IMP (results in movement of corneal epithelial cell; results in movement of corneal epithelial cell) PMID:24008408
- BCAR1 (BCAR1 scaffold protein, Cas family member): involved in, IMP PMID:21245381
- BIN2 (bridging integrator 2): involved in, IMP PMID:23285027
- CCL11 (C-C motif chemokine ligand 11): involved in, IDA PMID:33846499
- CCL17 (C-C motif chemokine ligand 17): involved in, TAS PMID:9743322
- CCL20 (C-C motif chemokine ligand 20): involved in, IDA PMID:23765988
- CCL21 (C-C motif chemokine ligand 21): involved in, IDA PMID:18308860
- CCL22 (C-C motif chemokine ligand 22): involved in, TAS PMID:10861057
- CCL24 (C-C motif chemokine ligand 24): involved in, TAS PMID:9104803
- CCL25 (C-C motif chemokine ligand 25): involved in, IDA PMID:18308860
- CCL26 (C-C motif chemokine ligand 26): involved in, IDA PMID:10373330
- CCL28 (C-C motif chemokine ligand 28): involved in, IDA PMID:18308860
- CCN3 (cellular communication network factor 3): involved in, IDA PMID:15611078
- CCR3 (C-C motif chemokine receptor 3): involved in, IDA PMID:18406577; IBA
- CCR4 (C-C motif chemokine receptor 4): involved in, TAS PMID:7642634; IBA
- CCR6 (C-C motif chemokine receptor 6): involved in, IDA PMID:23765988; IBA
- CX3CL1 (C-X3-C motif chemokine ligand 1): involved in, IDA (occurs in microglial cell) PMID:10415068
- CXCL12 (C-X-C motif chemokine ligand 12): involved in, IDA PMID:18308860; IBA
- CXCR4 (C-X-C motif chemokine receptor 4): involved in, IMP PMID:19106094; IBA
- DOCK4 (dedicator of cytokinesis 4): involved in, IMP PMID:20679435; IBA
- ELMO2 (engulfment and cell motility 2): involved in, IMP PMID:20679435; IBA
- ENG (endoglin): involved in, IMP PMID:18223685
- EPHA2 (EPH receptor A2): involved in, IMP PMID:19573808; IMP PMID:20679435
- EPHB1 (EPH receptor B1): involved in, IDA PMID:12925710; IEA
- GNA14 (G protein subunit alpha 14): involved in, IDA PMID:26377666
- HBEGF (heparin binding EGF like growth factor): involved in, IMP (results in movement of corneal epithelial cell; results in movement of corneal epithelial cell) PMID:24008408
- HGF (hepatocyte growth factor): involved in, IDA PMID:21245381
- HMGB2 (high mobility group box 2): involved in, IDA PMID:19811285
- HOXB9 (homeobox B9): involved in, IDA PMID:19576624
- KIT (KIT proto-oncogene, receptor tyrosine kinase): involved in, IDA PMID:1721869
- LEF1 (lymphoid enhancer binding factor 1): involved in, IDA PMID:19576624
- LPAR1 (lysophosphatidic acid receptor 1): involved in, IMP PMID:19733258
- PDGFB (platelet derived growth factor subunit B): involved in, IDA PMID:16014047; IDA PMID:17991872; IDA PMID:21245381
- PDGFRB (platelet derived growth factor receptor beta): involved in, IDA PMID:17991872; IDA PMID:2554309; IBA
- PIP5K1A (phosphatidylinositol-4-phosphate 5-kinase type 1 alpha): involved in, IMP PMID:20660631
- PLCB2 (phospholipase C beta 2): involved in, IDA PMID:23532518
- PLXNB3 (plexin B3): involved in, IDA PMID:15218527
- PRKCD (protein kinase C delta): involved in, IMP (results in movement of corneal epithelial cell; results in movement of corneal epithelial cell) PMID:24008408; IEA
- PRKCQ (protein kinase C theta): involved in, IMP (results in movement of corneal epithelial cell; results in movement of corneal epithelial cell) PMID:24008408; IEA
- RHOG (ras homolog family member G): involved in, IMP PMID:20679435; IBA
- SEMA5A (semaphorin 5A): involved in, ISS

Genes annotated directly: involved in, IBA (36):
- ACKR2 (atypical chemokine receptor 2)
- ACKR3 (atypical chemokine receptor 3)
- ACKR4 (atypical chemokine receptor 4)
- CCL14 (C-C motif chemokine ligand 14)
- CCL15 (C-C motif chemokine ligand 15)
- CCL18 (C-C motif chemokine ligand 18)
- CCL23 (C-C motif chemokine ligand 23)
- CCL3 (C-C motif chemokine ligand 3)
- CCL3L1 (C-C motif chemokine ligand 3 like 1)
- CCR1 (C-C motif chemokine receptor 1)
- CCR10 (C-C motif chemokine receptor 10)
- CCR2 (C-C motif chemokine receptor 2)
- CCR5 (C-C motif chemokine receptor 5)
- CCR7 (C-C motif chemokine receptor 7)
- CCR8 (C-C motif chemokine receptor 8)
- CCR9 (C-C motif chemokine receptor 9)
- CCRL2 (C-C motif chemokine receptor like 2)
- CX3CR1 (C-X3-C motif chemokine receptor 1)
- CXCR3 (C-X-C motif chemokine receptor 3)
- CXCR5 (C-X-C motif chemokine receptor 5)
- CXCR6 (C-X-C motif chemokine receptor 6)
- DEFB103A (defensin beta 103A)
- DEFB109B (defensin beta 109B)
- DEFB110 (defensin beta 110)
- DEFB114 (defensin beta 114)
- DEFB130A (defensin beta 130A)
- DEFB130B (defensin beta 130B)
- DEFB133 (defensin beta 133 (pseudogene))
- DEFB4A (defensin beta 4A)
- ELMO1 (engulfment and cell motility 1)
- ELMO3 (engulfment and cell motility 3)
- RAC1 (Rac family small GTPase 1)
- RAC3 (Rac family small GTPase 3)
- XCL1 (X-C motif chemokine ligand 1)
- XCL2 (X-C motif chemokine ligand 2)
- XCR1 (X-C motif chemokine receptor 1)

Genes annotated directly: involved in, IEA (8):
C5, CMTM1, CXCL1, CXCL14, CXCL2, GPR183, ITGA1, PDGFRA

Further genes annotated to more specific terms (112):
- ADAM8 (ADAM metallopeptidase domain 8)
- ADGRE2 (adhesion G protein-coupled receptor E2)
- ALOX5 (arachidonate 5-lipoxygenase)
- ANXA1 (annexin A1)
- BSG (basigin (Ok blood group))
- C3 (complement C3)
- CALCA (calcitonin related polypeptide alpha)
- CCL1 (C-C motif chemokine ligand 1)
- CCL13 (C-C motif chemokine ligand 13)
- CCL16 (C-C motif chemokine ligand 16)
- CCL19 (C-C motif chemokine ligand 19)
- CCL2 (C-C motif chemokine ligand 2)
- CCL27 (C-C motif chemokine ligand 27)
- CCL4 (C-C motif chemokine ligand 4)
- CCL4L1 (C-C motif chemokine ligand 4 like 1)
- CCL5 (C-C motif chemokine ligand 5)
- CCL7 (C-C motif chemokine ligand 7)
- CCL8 (C-C motif chemokine ligand 8)
- CD300H (CD300H molecule (gene/pseudogene))
- CD4 (CD4 molecule)
- CH25H (cholesterol 25-hydroxylase)
- CHGA (chromogranin A)
- CKLF (chemokine like factor)
- CORO1B (coronin 1B)
- CORO1C (coronin 1C)
- CTSG (cathepsin G)
- CXADR (CXADR cell adhesion molecule)
- CXCL10 (C-X-C motif chemokine ligand 10)
- CXCL11 (C-X-C motif chemokine ligand 11)
- CXCL13 (C-X-C motif chemokine ligand 13)
- CXCL16 (C-X-C motif chemokine ligand 16)
- CXCL17 (C-X-C motif chemokine ligand 17)
- CXCL3 (C-X-C motif chemokine ligand 3)
- CXCL5 (C-X-C motif chemokine ligand 5)
- CXCL6 (C-X-C motif chemokine ligand 6)
- CXCL8 (C-X-C motif chemokine ligand 8)
- CXCL9 (C-X-C motif chemokine ligand 9)
- CXCR1 (C-X-C motif chemokine receptor 1)
- CXCR2 (C-X-C motif chemokine receptor 2)
- CYP7B1 (cytochrome P450 family 7 subfamily B member 1)
- DEFA1 (defensin alpha 1)
- DEFA4 (defensin alpha 4)
- DEFB104A (defensin beta 104A)
- DPEP1 (dipeptidase 1)
- EDN2 (endothelin 2)
- EDN3 (endothelin 3)
- EDNRB (endothelin receptor type B)
- EGR3 (early growth response 3)
- FFAR2 (free fatty acid receptor 2)
- FLT1 (fms related receptor tyrosine kinase 1)
- GAB1 (GRB2 associated binding protein 1)
- GAS6 (growth arrest specific 6)
- GBF1 (golgi brefeldin A resistant guanine nucleotide exchange factor 1)
- GPR15LG (G protein-coupled receptor 15 ligand)
- GPR25 (G protein-coupled receptor 25)
- GPR35 (G protein-coupled receptor 35)
- HMGB1 (high mobility group box 1)
- HSD3B7 (hydroxy-delta-5-steroid dehydrogenase, 3 beta- and steroid delta-isomerase 7)
- IL10 (interleukin 10)
- IL16 (interleukin 16)
- IL17RA (interleukin 17 receptor A)
- IL17RC (interleukin 17 receptor C)
- IL6 (interleukin 6)
- IL6R (interleukin 6 receptor)
- ITGB2 (integrin subunit beta 2)
- JAML (junction adhesion molecule like)
- LGALS3 (galectin 3)
- LYST (lysosomal trafficking regulator)
- MDK (midkine)
- MMP2 (matrix metallopeptidase 2)
- MSMP (microseminoprotein, prostate associated)
- MT-RNR2 (mitochondrially encoded 16S RNA)
- NINJ1 (ninjurin 1)
- NR4A1 (nuclear receptor subfamily 4 group A member 1)
- NRP1 (neuropilin 1)
- PARVA (parvin alpha)
- PDE4B (phosphodiesterase 4B)
- PF4 (platelet factor 4)
- PF4V1 (platelet factor 4 variant 1)
- PIK3CA (phosphatidylinositol-4,5-bisphosphate 3-kinase catalytic subunit alpha)
- PIK3CD (phosphatidylinositol-4,5-bisphosphate 3-kinase catalytic subunit delta)
- PIK3CG (phosphatidylinositol-4,5-bisphosphate 3-kinase catalytic subunit gamma)
- PIKFYVE (phosphoinositide kinase, FYVE-type zinc finger containing)
- PIP5K1C (phosphatidylinositol-4-phosphate 5-kinase type 1 gamma)
- PLA2G1B (phospholipase A2 group IB)
- PLEC (plectin)
- PLEKHG5 (pleckstrin homology and RhoGEF domain containing G5)
- PPBP (pro-platelet basic protein)
- PPIA (peptidylprolyl isomerase A)
- PPIB (peptidylprolyl isomerase B)
- PTN (pleiotrophin)
- PTPRO (protein tyrosine phosphatase receptor type O)
- RAB13 (RAB13, member RAS oncogene family)
- RPS19 (ribosomal protein S19)
- S100A12 (S100 calcium binding protein A12)
- S100A8 (S100 calcium binding protein A8)
- S100A9 (S100 calcium binding protein A9)
- SAA1 (serum amyloid A1)
- SBDS (SBDS ribosome maturation factor)
- SCG2 (secretogranin II)
- SLAMF8 (SLAM family member 8)
- SLC12A2 (solute carrier family 12 member 2)
- SRP54 (signal recognition particle 54)
- SYK (spleen associated tyrosine kinase)
- TAFA4 (TAFA chemokine like family member 4)
- TGFB2 (transforming growth factor beta 2)
- TNFRSF11A (TNF receptor superfamily member 11a)
- TNFSF11 (TNF superfamily member 11)
- TREM1 (triggering receptor expressed on myeloid cells 1)
- TRPM2 (transient receptor potential cation channel subfamily M member 2)
- TRPM4 (transient receptor potential cation channel subfamily M member 4)
- VEGFA (vascular endothelial growth factor A)
